# PMC10970097__F1

Organism: Homo sapiens
Source: Harmonizome dataset PFOCR Pathway Figure Associations 2024
Set type: pathway
Association: protein-pathway associations extracted from figures in published literature
Measurement: association by literature curation

The PI3K/Akt/mTOR signaling pathway (Pathway Figure Optical Character Recognition, )

Genes (7):
- BAD (BCL2 associated agonist of cell death)
- KRAS (KRas proto-oncogene, GTPase)
- MDM2 (MDM2 proto-oncogene)
- PDK1 (pyruvate dehydrogenase kinase 1)
- PTEN (phosphatase and tensin homolog)
- RHEB (Ras homolog, mTORC1 binding)
- TSC1 (TSC complex subunit 1)

Study: PMC10970097
Link: https://pfocr.wikipathways.org/figures/PMC10970097__F1.html
